CCL2 Role in CGRP Expression and Release
Homo sapiens, Enrichr library Elsevier Pathway Collection

Set type: genes taking part in a curated pathway
Resource: http://www.transgene.ru/disease-pathways/

Genes (21):
CAMK4, CCL2, STX2, CACNA1B, SYT7, STXBP1, RYR3, STX1A, ITPR1, GNA15, GNA14, CREB1, PLCB1, SNAP25, SNAPIN, TRPV1, PRKD1, CALCA, SYT1, AKAP13, CCR2
